Gene list: optic nerve morphogenesis
Species: Homo sapiens
Database: Harmonizome dataset GO Biological Process Annotations 2015
Description: The process in which the anatomical structure of the optic nerve is generated and organized. The sensory optic nerve originates from the bipolar cells of the retina and conducts visual information to the brainstem. The optic nerve exits the back of the eye in the orbit, enters the optic canal, and enters the central nervous system at the optic chiasm (crossing) where the nerve fibers become the optic tract just prior to entering the hindbrain. (Gene Ontology, GO_0021631)
Link: http://amigo.geneontology.org/amigo/term/GO:0021631
Set type: biological process

Genes (5):
CHRNB2 EPHB1 EPHB2 GLI3 PAX2
